Transcription factor: NME2 (NME/NM23 nucleoside diphosphate kinase 2)
Species: Homo sapiens
Database: ChEA3 tissue library, pancreas
Content: genes co-expressed with the factor in samples of this tissue

Co-expressed genes (300):
MRPL11, BTF3, STOML2, RPS5, EIF2S2, EME1, MRPS24, MRPL12, GGCT, MIS18A, ITGB1BP1, MRPS15, LSM5, DCUN1D5, PHB1, COA4, CCNA2, JPT1, UBE2T, SNRPC, PDCD5, NUDT1, PSMA7, BRIX1, RPS21,
CHCHD2, SHCBP1, MRPL15, PCNA, RANBP1, UQCRH, CHCHD6, GLRX3, BUB3, CSNK2B, HPRT1, PPIH, NIFK, CDK1, TOMM5, UTP18, LYAR, BIRC5, TMA16, TMEM14B, MALSU1, TOMM22, RFC4, PDCD2L, MAD2L1,
TRIP13, NME1, LSM2, RUVBL1, FBXO5, DCTPP1, DEPDC1, RUMY1, AURKA, CKS1B, MRPS22, TIMM8A, SNRPF, GAR1, NPM1, MRPL58, ARL6IP6, SRSF7, NEK2, POLE4, MIX23, DLGAP5, PSMB2, DSN1, MRPS6,
RAN, AUNIP, KNSTRN, SFT2D1, EXOSC3, CENPH, MRPS35, RPL38, PLK4, DSCC1, MELK, PCLAF, NUSAP1, PPIA, STRA13, CDCA4, DTL, TSEN34, GINS1, RFC2, RPL10, MND1, TMEM14C, PSMG1, TBCA,
SDHB, AP2S1, BUB1, SF3B6, KIF23, MRPL37, BZW2, NHP2, SLX9, NCAPG, SPDL1, MRPL19, SMS, ACTL6A, PRIM1, ALKBH2, DDT, MAIP1, CKAP2, MRPS7, DAP3, TIMCC, DBF4, EXO1, C11orf98,
RNASEH2A, AP3S1, KIF2C, RPA3, NDC80, BUB1B, ATP5MC1, COXFA4, RBFA, DKC1, CENPW, CCT4, CHEK1, ZWINT, KIF20A, BCCIP, KPNA2, ARHGAP11A, TFB1M, NUP37, PSMA2, MRPL47, ADORA2B, NCAPH, CENPA,
HSPE1, SPC24, LGALS1, RAD51, SUMO2, RPL35A, RPF2, MRTO4, RACGAP1, PARPBP, RPP40, MCM10, LYPLA1, CENPN, KIF11, MRPL18, MRPL17, RUMY4, C1QBP, HJURP, ERCC6L, MCTS1, CACYBP, CDCA8, ATIC,
EIF3M, KIF18A, ECT2, GPN3, CBX3, MRPS16, CCDC34, OIP5, CDCA7, HDDC2, CDC6, GTF2F2, CCNB1, YARS2, MRPL21, GTF3C6, HENMT1, MTFR2, POP7, IMP4, LSM4, CIP2A, CCDC51, C5orf34, TTK,
DTYMK, PAK1IP1, RFC5, SGO2, LRR1, C9orf40, MTERF3, UBE2C, HYLS1, SNRPB2, POLR1H, PAICS, RAD54B, NUF2, PRC1, TOMM6, ANP32E, MRPL52, ZCCHC9, ACOT7, FAM86JP, RDM1, CENPI, PNO1, TPRKB,
ADSS2, TRMT10C, SNRNP25, TUFM, RRM2, NDUFS6, HASPIN, CFAP298, UCK2, THOC3, HCCS, PFDN2, PIMREG, NCAPG2, TYMS, RUMY2, NOB1, NDUFAF2, NDC1, PWP1, RFC3, RPE, SRSF2, PSMD4, MRPL9,
CHCHD4, BAG2, CKAP2L, ITPA, CABYR, CEP55, ANLN, CCNB2, DYNLT2B, PPAT, SNX5, EBNA1BP2, PTTG1, PAFAH1B3, MRPL3, RPS7, BCL2L12, KIF4A, MRPS9, NUDCD1, LAGE3, MSH2, TOP2A, HOXB7, DLX1,
MRGBP, ATP5MC3, CCT5, HMGB2, PDE6D, CDCA2, SNAPC1, SSB, KIF14, PFDN4, RPS18, OLA1, REXO2, LIN9, CDCA5, MRPS17, CDC20, TIMM10, FAM216A, NR2C2AP, CLPP, NAA10, COMMD2, CLNS1A, PFDN6
